Organism: Rattus norvegicus
Source: Gene Ontology annotations
Aspect: molecular function
Evidence codes: IBA biological aspect of ancestor; IDA direct assay; IEA electronic annotation; ISO sequence orthology

Genes annotated directly (4):
- Hexb: enables, IDA PMID:8702598; IEA; ISO
- Hexd: enables, IEA; IBA; ISO
- Hyal3 (hyaluronidase 3): enables, IEA
- Oga (O-GlcNAcase): enables, IBA

Further genes annotated to more specific terms (12):
- Cemip (cell migration inducing hyaluronidase 1)
- Cemip2 (cell migration inducing hyaluronidase 2)
- Gm2a (ganglioside GM2 activator)
- Hexa
- Hyal1 (hyaluronidase 1)
- Hyal2 (hyaluronidase 2)
- Hyal4 (hyaluronidase 4)
- Hyal5 (hyaluronoglucosaminidase 5)
- Hyal6 (hyaluronoglucosaminidase 6)
- Naga (alpha-N-acetylgalactosaminidase)
- Naglu (N-acetyl-alpha-glucosaminidase)
- Spam1 (sperm adhesion molecule 1)

GO term: hexosaminidase activity
Catalysis of the cleavage of hexosamine or N-acetylhexosamine residues (e.g. N-acetylglucosamine) residues from gangliosides or other glycoside oligosaccharides.
Identifier: GO:0015929
Parent terms: is a hydrolase activity, hydrolyzing O-glycosyl compounds
Child terms with annotated genes: hyalurononglucosaminidase activity (9); alpha-N-acetylglucosaminidase activity (1); beta-N-acetylhexosaminidase activity (5); alpha-N-acetylgalactosaminidase activity (1); endogalactosaminidase activity (2)
